Organism: Caenorhabditis elegans
Source: Gene Ontology annotations
Aspect: molecular function
Evidence codes: IBA biological aspect of ancestor

Genes annotated directly (1):
- F32D8.12: enables, IBA

GO term: D-lactate dehydrogenase (NAD+) activity
Catalysis of the reaction: (R)-lactate + NAD+ = H+ + NADH + pyruvate.
Identifier: GO:0008720
Parent terms: is a D-lactate dehydrogenase activity; is a (2R)-2-hydroxyacid dehydrogenase (NAD+) activity
